Brain_Beier07_15genes
Homo sapiens, GeneSigDB

Table 1a. Selection of genes up-regulated in CD133+ CSC lines

Tissue: Brain
Study organism: Human
Platform: affy_U133Plus2
Source paper: PMID 17483311, Table1a1

Genes (12):
- CHRNA1 (cholinergic receptor nicotinic alpha 1 subunit)
- COL9A3 (collagen type IX alpha 3 chain)
- EPHA4 (EPH receptor A4)
- FGFR3 (fibroblast growth factor receptor 3)
- NEDD4L (NEDD4 like E3 ubiquitin protein ligase)
- NELL2 (neural EGFL like 2)
- PROM1 (prominin 1)
- SIX1 (SIX homeobox 1)
- SOCS6 (suppressor of cytokine signaling 6)
- SV2C (synaptic vesicle glycoprotein 2C)
- TLE1 (TLE family member 1, transcriptional corepressor)
- ZNF516 (zinc finger protein 516)
